Set: NFKB2
Organism: Homo sapiens
Source: Harmonizome dataset JASPAR Predicted Human Transcription Factor Targets 2025
Set type: transcription factor
Association: target gene-transcription factor associations predicted using known transcription factor binding site motifs
Measurement: association by computational motif search
nuclear factor of kappa light polypeptide gene enhancer in B-cells 2 (p49/p100). This gene encodes a subunit of the transcription factor complex nuclear factor-kappa-B (NFkB). The NFkB complex is expressed in numerous cell types and functions as a central activator of genes involved in inflammation and immune function. The protein encoded by this gene can function as both a transcriptional activator or repressor depending on its dimerization partner. The p100 full-length protein is co-translationally processed into a p52 active form. Chromosomal rearrangements and translocations of this locus have been observed in B cell lymphomas, some of which may result in the formation of fusion proteins. There is a pseudogene for this gene on chromosome 18. Alternative splicing results in multiple transcript variants. [provided by RefSeq, Dec 2013] (NCBI Entrez Gene Database, 4791)
Link: https://ncbi.nlm.nih.gov/gene/4791

Genes (2500):
H4C15, ASMTL, NCAPG2, LGALS7B, POTEB3, WIZ, NOTCH2NLB, C2CD4C, ANKRD33B, KLHL17, NOC2L, SPIB, GALNT9, RPL15, KCNH8, CYFIP1, SMIM44, SCO2, PDZD2, CDH22, DOK7, EGFL7, B4GALT1, RAB22A, LILRA6,
RASA4, RASA4B, TGFB1, DPF1, EHMT1, LEPROT, SLC8A2, RNF103-CHMP3, CD99, CANT1, UNC13D, CT45A8, FAM174C, PLCXD1, POLR2J3, GLIS1, ALPK3, CASZ1, OXTR, SPSB3, SPNS1, CTRB2, MAP4K2, FMNL3, PBX2,
SHANK3, BEX2, KCND1, SMPD3, ARHGEF3, BGLAP, CYS1, SLC6A4, MRPL41, GALNS, FARP2, RRAS, SCAF1, SUMO2, VEZF1, HHATL, SECTM1, STK4, KIF17, PRPH2, PTCHD1, CHST6, SLC25A6, ZNF124, SIN3A,
SHOX, STK39, NBPF10, RPS6KA2, VWCE, GNG4, ING3, ADAMTS2, NIPAL3, UPF2, NAT16, CACNA2D3, PNCK, PHF12, MRPL11, H3C7, NPTX1, ORAI2, TSTD1, WASHC1, AK8, RBM14-RBM4, MMAB, RASGRP2, FASN,
SCML2, MMP23B, UBE2H, CHRNG, UBXN7, DMWD, ARHGEF40, SNAPC4, THSD7B, ZBTB46, MISP, RRAD, EEF1A2, SLCO5A1, GLIPR2, LONRF1, SHKBP1, WIPF1, TDRD10, LTBP3, ARHGAP36, PDE4C, ADAMTSL5, ESAM, ERAS,
KLK1, IFNGR2, COBL, ASF1B, CACNG7, NACC2, MRI1, CLSPN, POLR1D, LRRC4B, NUAK1, PRSS22, DLGAP3, BACE1, UCK1, SPDYE10, PROKR2, STK24, ZNF821, FXYD7, IGF2BP2, NPPC, CUX1, BAIAP2, ZNF433,
LCTL, KRT18, UBL4A, PWWP2B, FLII, KHSRP, CPA1, SOX18, MTA2, FANK1, DHX32, RBM15, SAA2, ICAM1, PLPP2, RORA, PHPT1, CD63, CT45A10, LINGO3, SMIM10L2B, DEAF1, PRKX, GLS2, ACVR1,
ETF1, GPR173, RRM2B, GPBP1, GNL1, P4HA1, UPF3B, TANK, AKT3, PPP1R9B, HOXD11, SOCS3, REL, S100A10, MMD, ABHD3, WNT10A, SMG7, SLIT3, FGF16, EHMT2, HNRNPC, SHE, NKIRAS1, TAPBP,
SPESP1, FOXL3, VMA22, TCF3, ZFTA, STAT5B, TMIE, GJD3, SURF4, STKLD1, NTN3, PKN1, RNF31, LY75-CD302, CYP2W1, RND1, COX7A1, GSE1, CD59, F13A1, RNF39, GP1BA, PLAGL1, TMBIM6, CPNE7,
SLC6A20, TCIRG1, WHRN, PIP5K1C, KLF10, TMEM220, TUBB8, SIGLEC14, SEC14L2, CASTOR2, LRP12, MAPK11, DENND4B, CLCNKA, MATCAP2, NAV1, SCRT2, HHIPL1, PYDC1, SCD5, HTR1D, TPCN2, SLCO4A1, KCNN1, INPP5F,
EFEMP1, NDRG2, NLRP3, NCS1, EXOC3L4, CDX1, KLF12, LHFPL6, RABL2B, ADCY8, GRIK3, BRMS1L, ZNF724, ACTA1, SH3RF1, PRDM15, UNC5A, HOXA7, FGF22, FLVCR2, MTRR, ADCY2, ATP8B1, METRN, HNF1B,
ZNF362, TUBB4A, LRRC32, NDUFS8, TMEM88, GSG1L, EPB41L4B, TCEA2, ACO2, SOWAHB, THBD, GPRIN1, SLC34A3, CCNF, SLC2A6, CCDC102A, DEGS2, NUP54, CT45A7, METRNL, ORAI3, PPP1R3F, AGTPBP1, UACA, ARHGDIG,
PFKFB3, ALDH4A1, GRID1, USP39, UXS1, UPP2, ZER1, CCND1, SLC12A8, KRTAP5-11, GAL3ST3, TTC34, HR, IFNL2, PVALB, EID2, SPAM1, FOXN4, MYD88, MAPK12, PNMA6E, GNG13, POC1B-GALNT4, IFNL3, STX2,
RORC, GALK1, CLSTN1, SP7, MCAM, ERCC8, NDUFAF2, THBS3, ATP6V1C2, MMP9, NIBAN1, ANKK1, GFPT2, CREB1, SCX, PLIN4, CEP72, UBE2E1, SMG9, NRTN, ADI1, ZNF598, NPW, KCTD11, ARHGAP9,
SYNPO, TMEM229A, PRKCSH, ZBTB34, TET3, CLCN1, ST20-MTHFS, EGFL8, KMT2C, LONP1, H1-0, ERFE, SESN2, EPHB3, ZBTB7A, UPK2, KCNB1, GSDMD, FYN, COL7A1, RTN2, ZFPM1, SSH1, MAGEC2, BCL9L,
VARS2, DOC2B, CDC45, UFD1, CHRM4, PRSS21, SLC6A12, NKX6-2, PPP6R2, TENT5B, PRXL2B, TMEM215, NFKBIA, POTEA, VANGL2, XKR6, AMOT, EVA1B, NOVA2, EPHB2, PTMA, ALS2CL, MYCBP2, HHIP, WEE2,
DENND11, SIGLEC5, FOXP4, PGBD5, HMGXB4, GOLM1, AP1S3, FBXL8, THOC6, RBFOX3, KCNK13, ZNF469, DDOST, RARRES2, SAMD10, IGF2BP1, OSGIN1, EGR4, RHOD, EMP2, EMC10, BEGAIN, WNT1, SLC17A9, NSMCE3,
CYB561, LGALS1, SLC25A47, ARL8A, RAB4A-AS1, TNFAIP1, IFT20, ALAD, KCNJ14, LINC02762, ATP1A4, KCNC3, HNF4G, RIMS3, GJA4, CXCR5, PTGER3, MMACHC, CYB5R2, NBPF14, PPAN-P2RY11, POU5F2, PITPNM3, HCRTR1, SLC4A11,
DLEU7, CSNK2A2, ANO9, COX4I2, NFATC1, BAIAP2L2, FZD5, BEX4, SHMT2, LHFPL3, SIGLEC10, C1QL2, FAM131C, PHKA2, SPDEF, PTPRK, CPNE2, MESP1, COL6A2, TMPRSS9, KIAA0319L, SYCP2, TAOK3, CHPF, LILRB5,
PRR18, MIEN1, PRR20E, FAM171A1, RGS16, ZNF319, CD302, WDR86, MSI1, TIRAP, TERT, AUTS2, ANLN, INTS12, FADS6, GTF2IRD2B, MCF2L2, HDLBP, REPS1, CFAP90, KRABD3, SLC26A8, TNFRSF4, DRD2, KCNB2,
PLPPR3, AGPAT3, YPEL2, PTGR3, SLC25A37, DMXL2, HDAC10, SIRT6, RUNDC1, SHC2, E2F2, MMS19, FAM163B, CEBPE, CASKIN1, CDNF, CEACAM5, POTEB, SYT5, SPON2, ATP6V1E2, TFAP2C, PAQR9, DOP1B, PRSS57,
CPAMD8, TRMT61B, LOXL4, PLA2G3, WDR1, CDK4, INO80, MRPS2, CHST3, COL8A2, SERINC5, CYP21A2, PIKFYVE, KLKB1, CCDC167, TNFRSF6B, TEN1, FBH1, IL10RA, POTEF, MAGI1, C1QTNF5, CORIN, CSF2, BAZ2A,
PPP3CA, PPP1R13L, LAMTOR2, WDR59, CAMK2G, NHLRC1, SLC8A3, C1QC, BUD23, GLT8D1, ACTG1, POLR1G, HRURF, CCNI, ZBTB21, CD40, TM7SF2, NUDT8, LRFN1, ELOVL7, CA2, S100A9, S100A4, S100A3, TRAPPC11,
RWDD4, CATSPER4, SYMPK, B4GALNT1, TEKT4, DOCK10, TRIM8, F2RL3, TMEM229B, PLAAT5, TNFRSF21, SREBF1, SLC6A18, BRD1, SPACA9, RCOR2, EDARADD, DUSP15, GREB1L, FNBP1, LMF2, GPR153, ANXA6, MSRB1, YARS1,
GNG12, CDON, MCM7, KDELR2, ITGA5, ASAP1, FAM110A, ANXA8L1, FAM90A12, FAM90A24, FAM90A22, PLCG1, IFITM5, NCAPH2, GBA2, RETREG1, BCL11B, TMEM150A, ABR, SLC35B2, CD24, FAM89A, TEX15, PTGES, EZR,
MYO1E, TRAF6, NRG4, TMEM266, WASF1, S100A13, RIC8B, TM9SF1, HEBP2, LSM14B, ZNF703, GRIPAP1, ATP13A2, RCVRN, PLXNA1, TAMALIN, EVPL, PHF19, PHETA1, CEP43, PNMA5, FHOD1, NEIL2, ETV4, KREMEN2,
OXCT2, PLPP4, ANP32B, CCDC57, FSCN3, IL9R, CTBP1, CYP2R1, MSX1, HSPA12B, MAG, MIB1, KLK9, MUC22, FADS2, RBMXL1, KYAT3, GPRIN3, ATP8B3, DRC5, STXBP3, PANX2, ACP7, TANGO2, L3MBTL4,
EBI3, BOLA2B, SORBS1, MOCOS, MIDN, OGDHL, SIGLEC1, KCNMB4, RBX1, RERE, GYPC, ZFP36L2, ZNF555, FAM162B, MCRIP2, SNRPD2, GUCY1A2, RNF208, EMP3, APLF, OPN1MW3, GRM8, ZNF318, CDPF1, VSIR,
SCLY, ETFA, ZNF496, TMSB15C, ZNF761, SENP3, CAMTA1, PROK2, GINM1, BIK, FAM135B, FZD9, SMIM39, RELB, MYH11, CDH17, MLKL, SH3PXD2A, ETV3L, NANOS3, DPH1, GPSM1, HOXA13, GREP1, KANSL1L,
ZNF653, DCUN1D2, SLC9D1, ARHGEF39, SGPP2, USP24, CNKSR3, MEPCE, AGPAT2, MARK4, MMP28, CCDC188, GPR137, LRRC3, SLC37A4, TGFA, MTIF3, DDX6, DCHS2, CAMK1D, IRAK1, IKBKB, NR6A1, VPS28, TNFSF14,
STAP2, DSC3, RC3H2, CHIT1, PNPLA3, FYCO1, ZNF12, TMEM158, SALL2, ITPKC, ZNF385C, TLL2, SMIM3, PSTPIP2, FLOT2, CABP2, CREB3L4, PRKCG, CCZ1B, IL11, DOCK9, RFLNA, PRX, GDF7, BCL7B,
ZNF714, KCNH4, XKR7, MRPL30, S1PR5, TMEM54, LRRC75A, SETD1B, IMP4, PIEZO2, PTGER1, RAB29, PRCD, FOXO6, ATXN10, CXCL2, ADCY6, BAIAP3, SKI, TCAF2, PPEF2, SHISA8, UNC45A, OBSL1, SLC25A29,
APBB3, SLC35A4, UBALD1, SFR1, AHCY, NLRC3, ZNF675, CPNE1, ZBTB17, AMZ2, PSME2, CAMK2N2, KLC3, NUTF2, VPS18, EPHB4, GJC2, CERS3, LSP1, NUFIP2, TM6SF2, BCL2L1, CXCL3, DNPEP, HS3ST4,
CCDC169-SOHLH2, WNT7B, PATL1, GATAD2A, ANO1, POLR2G, ALOX15B, NOG, MTARC2, VPS72, DNMT3B, BTBD2, GREB1, TMEM184C, PITPNM2, GAS7, LOC390937, GRIK5, FBXO46, ENTREP3, GMFB, XPNPEP1, SPICE1, MYOD1, TTC22,
ZAP70, KCNN4, NDUFAF4, SHD, XPO6, IGFALS, C1D, AP1M2, BATF, FSTL1, HERC3, SNAI1, TRIM67, INAVA, GNA15, VSX1, ZGLP1, SS18, MLLT1, CHD6, USP32, FAM90A17, FAM90A16, FAM90A9, FAM90A18,
PLXNB2, NMUR1, MPG, PTGES3L-AARSD1, PTGES3L, CTSZ, CRTAC1, UEVLD, MISFA, ACSL6, RNASET2, TUB, PLCH1, SH3BP1, ANKRD9, E2F7, SLC1A2, PARP6, KRTAP12-4, P2RX2, VTA1, NGB, ARHGDIA, PID1, GLYR1,
PHF13, IL3RA, LIN28A, POTEG, INPP5E, DPAGT1, HDAC7, ICOSLG, CCDC13, SPDYE6, VPS54, EML3, SLC41A2, SHARPIN, ARL16, MTA1, TRABD2B, PAQR6, EEPD1, SLC25A22, TMEM132D, ERGIC1, PSME4, ACYP2, TNFRSF13B,
SERPINE2, FNDC4, HCRT, TSNARE1, PABPC1, ZNF256, MT2A, TELO2, GIT1, TBXT, ECM1, SOWAHD, HOXB13, SLC12A9, UBE2E2, JMJD6, SEMA6B, IZUMO4, CTSE, EIF4ENIF1, ZSCAN1, DDTL, FBN3, SLC39A11, FAM217B,
MAGEC1, ARHGAP32, EFTUD2, DPYSL5, RELA, CD68, MRPL40, PDZD4, POTEJ, BCL2L10, GTF2A1, PDF, FXR2, INPPL1, ADAM2, PFN1, DPYSL4, RYR1, RASL10B, SLC60A1, CPXM1, GTPBP6, STARD9, HMGN1, ANKRD16,
MOB3A, RAX2, LHX5, PLBD2, TREML1, PSME3, EEF1AKMT4-ECE2, POTEI, KPNB1, PTPMT1, LRRC47, SRMS, LRRC23, AGAP1, KMT5C, DIRAS1, BZW2, YES1, UBE2S, PRR33, ZNF556, ICA1L, MMD2, PSMG2, TRIO,
SIAH1, TEX54, TMEM201, LRATD2, PANO1, RAI2, MISP3, BAHD1, DGKG, CSTB, PTPN18, TRPC6, DYNC1LI2, RIPK1, BPTF, SPPL2A, MKNK2, KMT2D, PI3, NKX6-3, SMIM1, ERMAP, ADAM11, RASL10A, NEUROG3,
SH3RF3, LCP2, STRN3, PPP1R26, TAAR5, RIIAD1, ITGA3, TM4SF1, ZNF672, SLC43A2, PEAK1, OTUD4, WDR6, CYB5D1, RHBDL2, CCDC88B, XKR5, PRORP, TMED7-TICAM2, MLXIPL, PPHLN1, TESC, RMND5A, TUBA1C, KCNK7,
PCDH7, PKP1, WWC3, PHOSPHO1, PLEKHA7, HS3ST2, ACTR1B, TPTE, ARPC4-TTLL3, SGSH, TEX29, ANKRD24, NAALADL1, IST1, FUOM, TEDC2, PLEKHN1, LRIG1, PPIL6, IL12A, ELP5, SBSN, LPCAT1, ETNK2, SPOCD1,
ANKH, DAGLB, PEMT, LGALS9C, MYT1, PHLDA1, MEX3D, TMEM71, RABEPK, BCKDK, FOXRED2, DENND5B, NUTM2E, POU3F4, NRP1, TCF7L1, NCMAP, CHAC1, ALKAL2, KIF20B, FANCA, CENPH, INSYN2A, FBLN7, FXYD6-FXYD2,
CHRNA4, CCER2, DBN1, CFB, PCED1A, REV1, CEND1, TBC1D3I, OAZ2, RTN4RL1, TPGS1, TBC1D3G, DUT-AS1, CSAD, RNPS1, ZNF277, HELZ, SLURP2, SYNDIG1L, GNB1, ZHX2, SPEG, ABTB2, TM6SF1, JDP2,
RCAN1, IGDCC3, KLK12, ZNF488, NYAP1, PKD2L1, ZNF442, KDELR1, MSANTD1, TRABD, MAGEF1, SYT7, APBB2, CCDC9B, AARD, DRD1, TLNRD1, SFTPA2, INPP5B, GPR156, MAP3K9, SACK1C, AK9, ATP8A1, PLCB3,
TENT5C, A3GALT2, SQSTM1, HOXB1, SACK1H, DLGAP1, SGK3, TMEM51, CLNS1A, ARHGEF37, HES3, ATP1A2, NAT8, RAG1, SLC10A7, FLOT1, ACTC1, POLR2J2, POLR2J, NUDT5, CDC123, TRAPPC10, MTM1, CCDC93, KAT2B,
RGCC, N4BP2L1, HELZ2, PTGES2, SLC35D4, XYLT1, UNKL, PRRC2A, ZNF445, CUL3, MECP2, GJB3, CLDN9, DUOXA1, ZNF420, CXXC1, SIRT1, ATP1B3, POC1B, SPINK9, VPS16, CFAP97, GPSM3, VGLL3, KCNT1,
MBOAT1, SERTAD1, PPTC7, HEMK1, ZPBP2, BHLHA15, ARHGAP24, NFKB2, HCST, CDC20B, RSPO1, CACNG8, SLC39A4, FAM151A, SCN4B, RAB40B, IKZF3, HYDIN, MTX1, TP53, MEGF8, KRI1, SKIDA1, B4GALT5, RREB1,
SMIM7, TIMP2, CCDC187, SRF, TMEM258, FBXL3, LRRC49, SALL4, SH2B3, MYO19, NHERF4, FIGNL2, PLEKHA3, CNOT8, ATP8B2, TIMM21, FBL, TRIB1, BTBD19, NTN4, RALGDS, EPPK1, GARRE1, CAMKK2, TMEM38A,
PTGS2, SCAND1, BMP8B, FAM219B, SMIM38, DOCK5, TTC24, HDGFL3, NIPAL2, AMIGO2, SCNN1D, DOCK8, PRMT2, FAM240C, ZC3HC1, ASIC4, CILK1, RAB43, MYOZ1, JAKMIP3, MANSC1, METTL26, SUCLG1, SLC27A6, GRB7,
GALNT6, SLC29A2, FAM78B, POU2AF1, TINCR, FBXO44, GRTP1, GPC1, NSMCE1, VAMP2, GAS6, COL16A1, CELF6, STXBP6, NT5C, NPAS4, EBF3, RAB20, PTCH1, MYOCD, ZBTB26, ESPL1, GAK, KLHL18, EFNA5,
DCANP1, QPCT, EPHA2, DUSP22, LPAR2, SPIDR, ARHGAP12, ZMYND8, IRF8, DNAAF2, SEMA7A, FAM124A, ECHDC3, TOP6BL, KCNAB3, MAPDA, SRPX, PLXNC1, CLEC4D, TNNI2, ZMYM2, ETV6, RACK1, TXN2, NKX2-6,
H2AB2, SEC14L1, DUSP13B, LGI4, CYTL1, CLIC4, TSKS, PIGL, EFHD1, NKX2-1, USP27X, DARS1, MCPH1, VSTM5, SERPINF1, YIF1A, TRIL, TAC4, CENPVL3, ELFN2, SMIM40, STARD3, POLM, TTLL11, ADGRF3,
MEX3A, PPM1A, CCM2, PRKD2, MAGEA4, CCER1, FAM43B, SAAL1, MEI1, NPHS2, FAM25G, LEF1, CREB3L1, RARS2, ASAH2B, CYP46A1, SLC39A2, ADM5, ZNF43, TIMM10B, ARFIP2, SLC2A1, FKBP15, UBXN1, VARS1,
PARP2, SOST, ECPAS, LRFN2, LBHD2, DPP4, MAP3K2, LY6D, PRRX2, PXDN, TCEA3, HM13, MT1F, HID1, TRAM1, TXNRD2, CRYZ, TYW3, LMAN1, ATP2A1, CDK6, EEF1AKMT2, DEPDC1, TEKT2, ALKAL1,
ACTR3, NCOA3, SFSWAP, KLLN, MLDHR, TIPE1, GAMT, EPHB1, PIGO, SEC61A2, ITSN2, ANOS1, WNT7A, MTNR1A, PPM1N, TMEM120A, TUBB6, KCNN2, TMEM221, PSMD4, CSNK1G1, MAP3K10, FRMD4B, DRD4, COMP,
SOX8, LMF1, COL11A1, SLC38A4, GRM4, GSTP1, METTL8, PRMT1, COX19, AP3D1, TNNT2, MEF2D, NCAPH, CADPS2, TMEM108, MKI67, ALX3, MIA3, SPATA31A1, SPATA31A7, SPATA31A5, SPATA31A6, BRIP1, CYB5R3, PLAAT2,
HTRA3, PHIP, MYLK3, STOM, VPS26C, DDX4, MPND, WDR90, MAP3K8, SLC66A2, EDDM3B, SENP1, HPN, GGA1, DSN1, LMBR1, RPL28, CORO7-PAM16, PROX1, SLC35E2B, LIMS2, ZNF524, COPA, SYNGR2, CENPT,
GGNBP2, SAMD5, SOCS6, CDH15, EIF3L, MAEA, CD70, CTXN3, ARHGEF11, MCC, CNRIP1, TMEM161A, ADNP2, GIT2, FXYD3, ZNF343, NFKBID, CNN3, SYTL3, PMEPA1, DCAF17, LZTS2, ARHGAP33, ARL2, SH2D3A,
NECAP2, SLC12A7, UBXN8, RGN, MYO1G, MAP1LC3A, EML5, TUBB8B, AMBP, RDH16, GASK1A, PRR35, SIRPA, ALG12, DUSP4, CTNNAL1, LAMTOR4, ACADVL, ZP4, PPM1M, DUSP12, ZC3H3, NSUN6, ARL5B, FAM90A8,
OR5B2, HTR6, PIK3R2, FBXL15, ADCY9, ARMC12, ZNF652, MESP2, PTAFR, PLPP1, ZFAND3, TMEM50A, RSRP1, LMX1B, IL17C, ADAM33, CCDC183, CAPNS1, RARRES1, SEPSECS, HAUS2, GSKIP, P3H1, CCDC24, SLC13A3,
CIZ1, MARCHF6, LAMB3, TRPV2, B4GALT4, HACD4, KCNQ2, ADCY7, NCAPD3, LMO2, ABCC3, PTPRE, PKMYT1, ABCA5, SHROOM4, STAU2, INTS10, CABP1, TNF, ZNF335, GJB6, ACOT7, SMIM47, MARCHF9, DOT1L,
CA7, TWF2, SORD, BLMH, SUSD1, FLT4, DIO3, TUSC1, MYPOP, KDM5B, IQGAP1, LRRC55, EML1, PYCR1, IGF1R, HJURP, PREX1, ZFP57, CD74, ANKRD60, ZNF100, TMEM210, LNX1, IL34, RIOX1,
TIFAB, NT5DC2, P2RY2, UNC13A, FGF19, TNFRSF1A, CGREF1, SV2B, TSSK6, MTG2, DENND4A, KCNQ4, MYB, LGR6, CSNK1E, RANBP9, CIMIP3, SEC31B, NPM2, POTEM, POTEH, LNP1, TOMM70, PRICKLE2, OSBPL2,
DYNLT3, KCNA6, SCT, PCDHA4, SERP2, CYP2A13, PPP1R14A, CCDC124, EDN2, UBAP2, TCF15, CA10, COLEC12, FAAP20, MXRA7, SVIL, INPP5A, ERLIN2, DNAJA3, KRTAP10-5, TRAP1, PIP4K2B, SELENOW, APCDD1L, ZNF394,
CHADL, HCN2, IPPK, MAN1B1, SCUBE1, UNC13B, KCNK9, SNX29, NPIPB2, TRPV4, RBM23, METTL23, ITPA, CCDC9, TLDC2, IL7R, MIOX, MBD6, MYO18A, LRRN4CL, EGR3, TMA7B, USP46, TNFRSF10D, MXRA5,
FAM110C, CSRP2, FUT2, PPARGC1B, SCCPDH, ENPP5, GMIP, POLR1A, POLR3A, USP12, PSMD6, PRELID1, RAB24, ARHGEF25, HSPB9, UHRF2, AMH, ADAMTS18, SYNE3, NBEAL2, CDK17, LIN9, CCNYL1B, CIMAP1B, RFFL,
RFX4, TNS1, HERC1, TRABD2A, DZIP1L, TMEM238, KCNH3, CGB2, STOX1, EEF1G, RNF225, NALCN, ERC2, CALML5, TPTEP2-CSNK1E, HMG20A, CTSF, ZNF280C, TSPOAP1, TLE1, GAS2L1, LCNL1, HYI, CBX2, PEX11A,
WDR93, SERBP1, SVBP, MFSD2B, CRHR1, HNRNPL, FOXJ2, DUSP7, BMP1, SCGB3A1, ZNF585B, BLCAP, RHBDL3, NSMF, SNX22, MSANTD2, SYNJ2, TULP4, RBM26, TMEM74, CRYBG2, TPBGL, RIPK2, ELAVL1, WDR73,
NMU, MYO5A, CHMP4B, UGT1A4, ELOVL5, GFY, PTH2, TMEM242, MALL, TMEM235, APOBEC3D, SFTPD, PIGX, LFNG, ATP5MC1, SYNRG, TNFRSF18, BIN1, LONRF3, TMEM131, GSAP, NKX1-2, SMPD1, MUC17, TMEM256,
THRB, LRRC34, LRRIQ4, ERICH4, PPP1R12C, HSPA1A, HSPA1L, POTEC, FCN3, SUMO1, RALGPS2, HYAL2, LRRC37A3, DNAJC30, ABHD11, RRAGC, MYLIP, TBC1D1, USP18, ZFP36L1, ZNF792, IPO4, JPH4, ZFYVE9, KLHL42,
TTLL9, SLC2A10, NDST2, IKZF1, IRF4, DPEP3, DLGAP2, SPIRE1, KIF13B, TDRD9, TPRG1L, TNNI3, ZNF629, YAF2, BNC2, TPSD1, ERBB4, LTB4R2, SLC39A14, DNAAF11, ABCC6, PROS1, ARL13B, HIBADH, TMCC3,
GSR, TSPAN11, FIZ1, SAA2-SAA4, PEPD, STRC, GOLT1A, MELTF, IL10, OBSCN, LEMD2, AK7, UBE2L5, PIK3R6, DCAF12L1, HYKK, ZNF418, THOC7, NDE1, MARF1, RSL1D1, AKT1S1, RUFY4, PRR5, ADAM19,
KLK2, ARL3, SFXN2, KNDC1, KRT16, CLASP1, STON2, ISG15, ZBTB14, ABHD17A, PAX8, MED26, SH3KBP1, MOCS1, LRRC10B, NCBP3, ALPG, KISS1R, ZNF616, MTCH1, ADAM23, EIF3G, PPP1R12A, MAPK3, UBE2D2,
KRT72, PLEKHH1, H3C13, AMBRA1, ACBD6, ALDH3B1, PIP4P1, MSANTD4, AMMECR1L, CEP112, CDC42EP4, LCAT, SLC16A2, NPRL2, LY6G6F, TALDO1, CDC27, BTG3, ZDHHC1, ZYX, LOXL3, GIPC1, MEA1, SRSF4, NOM1,
TENM3, GPHRA, FBRSL1, ACOX1, GADD45GIP1, CD300LG, YTHDF1, GPR20, FBXO24, ANKRD52, NCKAP5L, ZMAT1, FAM220A, SMIM10L3, ITM2C, PRDM5, SAPCD2, ABCC5, MRPL34, PABPN1L, CDK9, B3GNT7, ADCY1, CRYGN, TEX2,
RETREG3, JSRP1, NKD1, SLC35E4, MROH7, DNAJC22, GLDC, HIF1A, TNNT3, ZBTB49, DNM1, CGB3, TTC9B, LRRC37B, NANOS1, CENPV, PTGDS, NDUFAF3, MICAL3, ADM2, CCDC177, AGBL5, FAM90A3, ALG6, MYL9,
ENO3, XXYLT1, PGGHG, RHBDF1, NLRP14, ERLN, CNIH2, SON, NSUN4, HDAC5, RAD21, ZNF804B, FOXN1, KIF1C, ZNF282, EIF2D, TRIM35, PTK2B, CGB8, SHISA2, POLL, MYO9A, SYT6, ADRB3, DIS3L2,
PCDH12, SBF2, MRPL14, C8G, FBXW5, NKX3-1, KIAA0753, TXNDC17, MPC2, EGLN2, TTLL10, LRRC8C, MOB3B, GRSF1, BAG5, LAMC1, ZNF551, GNAT2, HRNR, MYH6, MUSTN1, HSP90B1, CSP2, WIF1, ANKRD18A,
ERRFI1, CTPS2, CRACR2B, FNDC1, FCN1, RGS17, RAB23, NANP, KRT15, YJU2, VAV2, JAZF1, FZD8, KATNA1, CSPG4, FAM114A1, NTAN1, TTC12, KANK3, ADIPOQ, TMEM265, DIPK1C, NHERF2, UCKL1, PCDHGA5,
WDR83OS, PDLIM3, GRIN2D, CEACAM20, TUBB, TAS1R3, KCNC1, ERCC3, ANAPC13, ANO2, NDUFS2, ABCB8, ANKS1B, UGT2B7, UPK3A, BCL7C, EEA1, QRFP, SLC10A3, SLC22A3, PLA2G2C, GPR176, HCAR3, HCAR2, MYBPC2,
TMEM35B, FBXO17, ALPK1, TIFA, MYEOV, PTGIR, SLC26A9, YWHAE, ENTPD6, XAGE2, MAP2K7, FAM81A, HILPDA, RNF112, SNTG2, NKAIN1, NOLC1, MEMO1, USP13, CPZ, SGSM2, S100A6, RIMS2, PHF2, HPS6,
CHRFAM7A, RPP25L, SBNO2, RASA2, HLTF, RAET1L, MRGPRG, SLC18A3, ENOX1, POLH, SCARB2, UCHL5, PDLIM7, PAPSS2, EPB42, PXMP2, GCSH, FOXB1, BPIFB3, SNTA1, RBPMS2, HRC, EMX2, CNMD, PTPDC1,
RNF6, UST, BUB3, SLC5A8, MAX, TRPM1, CHST8, SIM2, DUSP3, FOSL1, LMTK3, SERPINB7, FAM187A, REV3L, PCLO, COQ6, FAM90A11, TNNI1, SLC26A6, TTC39A, OLA1, CDSN, TIMM23B, SLC25A25, FAM3B,
FAM161B, DVL3, MED29, PAF1, ATP4A, TRIR, AHCTF1, FDXR, RELN, HOOK3, TP53I11, DYRK2, FAM186B, CDC40, TBL1Y, KCTD7, MRPS26, REXO1, PRR23B, SIGIRR, SLC8B1, ZNF48, FKRP, SLC22A24, NCAPG,
DCAF16, UBAC2, TRNAU1AP, TNFRSF14, NOCT, LIPT1, TSGA10, RNF228, PLPPR1, TIMM13, GPCPD1, HLA-DQB2, SCAMP3, WDFY1, TNRC6A, CIP2A, NPY2R, INO80D, HARBI1, FBXL6, MB21D2, CYP7B1, CXCR3, WNT4, CDHR5,
LARP6, ARSG, CTHRC1, P2RY8, ELAPOR2, PRSS50, CCNL2, TRIM28, ATRNL1, PDE4A, PAOX, NELFA, TUBGCP4, HSPA2, PABPC4, ICA1, CYREN, TGFBR3, BNIP5, TUBA3C, LENG1, CHST15, AMELY, GNS, TBC1D30,
SRL, MAP2K2, SMCHD1, ACVR1C, TNFRSF10B, CFAP46, CKS1B, SHC1, DIPK1A, SCMH1, PLIN3, DUSP5, GID8, LRIT1, PSMB11, BRAF, SPMAP1, SACK1F, SERPINC1, IQANK1, CCNE1, HAUS6, PPP2R2A, SMIM42, NDUFA7,
CDC42EP2, TIGAR, STAM, SULT1A3, SH2B2, CISD3, S100A14, SEPHS1, MLXIP, LCE1B, NBPF3, ARPC5, MRPS7, PDE7A, HSD3B7, TMEM263, KRTAP17-1, CD300A, LRIF1, NCR3LG1, ZMYND12, NDUFA2, GRM2, KCNS1, UBE2L6,
SLC9A2, OR52K1, KIF3B, ARFGEF3, UBA2, S100A8, WFDC12, NRBP2, TRNP1, SLC7A3, ICAM2, ZNF212, SPTBN2, TMEM132E, NEK6, CBFB, RING1, MTLN, KIAA0319, TAS1R2, MMP1, CENPVL2, CYRIA, SDF4, NIN,
CHST14, FAM177A1, GGT7, IGFBP6, RFNG, NPAT, ATM, SIGLEC8, ALPP, EDDM3A, LHX2, EXTL2, SLC30A7, FOXD2, ITGA7, INKA1, MSANTD5, TARS3, ASXL3, DGCR8, COX8A, AFAP1L2, CCDC163, KRTAP23-1, AP1B1,
MAB21L1, NCR3, ZC3H12C, EIF4H, RILPL1, MAB21L4, THEM5, TMEM213, ARSJ, SYS1, ZNF709, SCO1, CITED4, EIF2S2, DDHD1, ADCK1, NTN1, CAV3, TPM1, CD79A, CCDC92B, LMNA, MUC6, ERP44, NDUFB7,
NID2, PLEKHH3, OR1A1, BCL6B, ARAP1, SAFB2, ITLN1, MLLT11, ZNF827, ASL, STING1, PRDX5, GIGYF1, TMEM175, MTERF4, AOPEP, F8A1, F8A2, FOSB, PVR, OGDH, EPN1, GGTLC3, TPK1, YJEFN3,
RTKN, PGPEP1, PHF24, LAPTM4B, ZNF860, BAZ1B, TMEM132C, CHIA, CHAF1A, NICOL1, MAGEB17, ARHGAP1, INAFM2, VWF, MCIDAS, MADCAM1, RHOT2, MRPS23, NLRP2, HOMER3, LAPTM5, GATAD1, DAAM2-AS1, ZC3H6, ANKRD42,
RNPEPL1, GAL3ST4, IMPA1, SLC35B1, AMDHD1, CRIPTO3, PHYH, TMEM214, KLHL5, SLK, DHRS4L2, HCAR1, ZNF563, BGN, HDHD3, FCHSD2, SRGAP2, TSSK1B, UPP1, CDK12, FOXL2NB, INSL3, RNASE1, FTMT, COPS4,
TPI1, AP4M1, STH, THRAP3, IL6ST, COPRS, ITGB4, SPTLC2, EEF2KMT, TPST1, HOXA9, PATL2, B2M, SLC7A10, ANO4, RTL8B, PPP2R5D, SNX5, FAM163A, MLEC, RFPL1, PYGO1, TSR3, GNPTG, ATP10A,
PTGDR, SLC22A6, ABCD1, TNFRSF25, PCMTD1, ALPK2, GGACT, SATB2, ST8SIA2, SPMIP8, ELAVL3, TSPAN18, PDZD11, MAMDC4, EDIL3, STAC3, RNF213, EIF2AK1, ADAMTS16, NRAS, CA9, TCL1A, NEK8, PANK3, CLCN6,
CMA1, MEGF11, RGS10, ZG16B, PDIA2, SPMIP4, COL22A1, TRMT11, SOX14, CFAP61, ACBD4, MIOS, ATP1A3, RAB15, ACAN, ATP11A, GLTP, GRK3, GABRG3, CAMTA2, CAVIN3, RIPOR3, TMC8, RFK, CACTIN,
SCAMP5, ZNF260, NEK5, TSC22D4, RTL8A, NCSTN, FAM228B, SF3B6, IRX4, WDTC1, SLMAP, EIF4A1, COL18A1, LOC107985101, IER3IP1, TH, MROH8, FRMD6, HLA-DMB, PRR23D2, NBPF1, PDLIM4, GBA1, COLGALT2, NIPAL4
